Organism: Bos taurus
Source: Gene Ontology annotations
Aspect: biological process
Evidence codes: IEA electronic annotation

Genes annotated directly (1):
- UCP2 (uncoupling protein 2): involved in, IEA

GO term: oxaloacetate(2-) transmembrane transport
The directed movement of oxaloacetate(2-) across a membrane.
Identifier: GO:1902356
Parent terms: is a oxaloacetate transport; is a carboxylic acid transmembrane transport
